microRNA set: GO0042511 positive regulation of tyrosine phosphorylation of stat1 protein
Species: Rattus norvegicus
Database: miEAA, miRWalk GO mature

microRNAs (1):
- rno-miR-494-3p
